SH3GLB2
Homo sapiens, miEAA, NPInter mature

microRNAs (41):
- hsa-miR-185-3p
- hsa-miR-491-3p
- hsa-miR-422a
- hsa-miR-34c-5p
- hsa-miR-921
- hsa-miR-378a-3p
- hsa-miR-29c-3p
- hsa-miR-1914-3p
- hsa-miR-4644
- hsa-miR-3190-5p
- hsa-miR-9-5p
- hsa-miR-574-3p
- hsa-miR-212-5p
- hsa-miR-665
- hsa-miR-548t-5p
- hsa-miR-532-3p
- hsa-miR-449a
- hsa-miR-129-5p
- hsa-miR-29a-3p
- hsa-miR-34a-3p
- hsa-miR-125a-3p
- hsa-miR-378c
- hsa-miR-125b-5p
- hsa-miR-378b
- hsa-miR-370-3p
- hsa-miR-3184-3p
- hsa-miR-29b-2-5p
- hsa-miR-1249-3p
- hsa-miR-135b-5p
- hsa-miR-449b-3p
- hsa-miR-6893-3p
- hsa-miR-4458
- hsa-miR-744-3p
- hsa-miR-149-3p
- hsa-miR-22-3p
- hsa-miR-874-3p
- hsa-miR-423-5p
- hsa-miR-4306
- hsa-miR-608
- hsa-miR-3174
- hsa-miR-4319
